Organism: Homo sapiens
Source: Enrichr library DSigDB
Set type: genes related to a drug: targets, kinase assay hits, perturbation signatures and literature links
Resource: http://tanlab.ucdenver.edu/DSigDB/DSigDBv1.0/

Genes (21):
AHR, AKR1C1, AKR1C2, AKR1C3, AKR1C4, AR, CYP3A4, ESR1, GPR55, GSTP1, KCNH2, NFE2L2, NR1H4, NR1I2, NR1I3, NR3C1, PPARD, PPARG, SLC12A5, TYMS, UGT2B15

Gene list: phenolphthalein CTD 00007346
